Disease: keratitis
Species: Caenorhabditis elegans
Database: Alliance of Genome Resources disease annotations
Description: A corneal disease that is characterized by inflammation of the cornea.
Identifier: DOID:4677
Synonyms: keratitides
Parent terms: is a corneal disease
Child terms with annotated genes: autosomal dominant keratitis (1); corneal neovascularization (6)
Evidence codes: IEA electronic annotation

Associated genes (1):
- tol-1 (TIR domain-containing protein): marker via orthology, IEA based on Tlr4 (Rno)

Further genes annotated to more specific terms (7):
- ddr-2 (Discoidin domain-containing receptor tyrosine kinase B)
- let-756 (Protein let-756)
- pat-2 (Integrin alpha pat-2)
- vab-3 (Paired box protein 6 homolog)
- ver-1 (Protein ver-1)
- ver-3 (Tyrosine-protein kinase receptor ver-3)
- ver-4 (Tyrosine-protein kinase receptor ver-4)
